PMC7012465 F2
Homo sapiens, Enrichr library PFOCR Pathways 2023

Study: PMC7012465
Set type: genes read from a pathway figure of a published paper
Resource: https://pfocr.wikipathways.org/

Genes (16):
SMAD1, IL6R, STAT3, SMAD5, BMPR2, TFR2, TMPRSS6, TF, SMAD4, IL6, ERFE, TRF, BMP6, TLR4, HFE, BMP2
